GSK3B (glycogen synthase kinase 3 beta)
Homo sapiens, KEA3, PhosphoNetworks.rawKSI library

Content: substrates found on protein microarrays (PhosphoNetworks)

Substrates (69):
- ABI2 (abl interactor 2)
- ASAP3 (ArfGAP with SH3 domain, ankyrin repeat and PH domain 3)
- ASCC1 (activating signal cointegrator 1 complex subunit 1)
- BCL3 (BCL3 transcription coactivator)
- BFAR (bifunctional apoptosis regulator)
- CBX1 (chromobox 1)
- CD99L2 (CD99 molecule like 2)
- CHGB (chromogranin B)
- CSDC2 (cold shock domain containing C2)
- CSRP1 (cysteine and glycine rich protein 1)
- CSRP3 (cysteine and glycine rich protein 3)
- CTTN (cortactin)
- EIF2AK2 (eukaryotic translation initiation factor 2 alpha kinase 2)
- EIF4A2 (eukaryotic translation initiation factor 4A2)
- EIF4B (eukaryotic translation initiation factor 4B)
- EIF4H (eukaryotic translation initiation factor 4H)
- ERCC6L (ERCC excision repair 6 like DNA helicase)
- EXOSC7 (exosome component 7)
- FGR (FGR proto-oncogene, Src family tyrosine kinase)
- GPBP1L1 (GC-rich promoter binding protein 1 like 1)
- HCLS1 (hematopoietic cell-specific Lyn substrate 1)
- HHAT (hedgehog acyltransferase)
- HLCS (holocarboxylase synthetase)
- HNRNPK (heterogeneous nuclear ribonucleoprotein K)
- KHDC4 (KH domain containing 4, pre-mRNA splicing factor)
- LAS1L (LAS1 like ribosome biogenesis factor)
- LIG1 (DNA ligase 1)
- LRRFIP1 (LRR binding FLII interacting protein 1)
- LZTFL1 (leucine zipper transcription factor like 1)
- MAGEA4 (MAGE family member A4)
- MIS18BP1 (MIS18 binding protein 1)
- MLX (MAX dimerization protein MLX)
- MRPL18 (mitochondrial ribosomal protein L18)
- MTA1 (metastasis associated 1)
- MYRF (myelin regulatory factor)
- NCBP2 (nuclear cap binding protein subunit 2)
- NEK3 (NIMA related kinase 3)
- NEUROD1 (neuronal differentiation 1)
- NUP35 (nucleoporin 35)
- OTUD7B (OTU deubiquitinase 7B)
- PLCD4 (phospholipase C delta 4)
- PLEKHA4 (pleckstrin homology domain containing A4)
- PLG (plasminogen)
- POP7 (POP7 ribonuclease P/MRP subunit)
- PPIE (peptidylprolyl isomerase E)
- PPP1R13L (protein phosphatase 1 regulatory subunit 13 like)
- PQBP1 (polyglutamine binding protein 1)
- PRKACB (protein kinase cAMP-activated catalytic subunit beta)
- PRKAR1A (protein kinase cAMP-dependent type I regulatory subunit alpha)
- PSPC1 (paraspeckle component 1)
- R3HDM2 (R3H domain containing 2)
- RAG2 (recombination activating 2)
- RBM17 (RNA binding motif protein 17)
- RSBN1 (round spermatid basic protein 1)
- SMARCC2 (SWI/SNF related BAF chromatin remodeling complex subunit C2)
- SMPX (small muscle protein X-linked)
- SNRNP70 (small nuclear ribonucleoprotein U1 subunit 70)
- SOX30 (SRY-box transcription factor 30)
- SSBP4 (single stranded DNA binding protein 4)
- SSX2 (SSX family member 2)
- TBX20 (T-box transcription factor 20)
- TERF2IP (TERF2 interacting protein)
- TRIP10 (thyroid hormone receptor interactor 10)
- UBE2A (ubiquitin conjugating enzyme E2 A)
- UBXN1 (UBX domain protein 1)
- WDR45B (WD repeat domain 45B)
- XRCC4 (X-ray repair cross complementing 4)
- ZHX1 (zinc fingers and homeoboxes 1)
- ZYX (zyxin)
